Organism: Mus musculus
Source: Gene Ontology annotations
Aspect: biological process
Further genes annotated only to more specific terms: 331
Evidence codes: IBA biological aspect of ancestor; IEA electronic annotation; IMP mutant phenotype; ISO sequence orthology

Genes annotated directly (9):
- Cd68 (CD68 antigen): involved in, IBA
- Csrp3 (cysteine and glycine-rich protein 3): involved in, IMP (occurs in heart; has input Tcap; has target end location Z disc) PMID:12507422; IEA; ISO
- Ift122 (intraflagellar transport 122): involved in, IMP (has input Ift88; has input Ift57; has input Ift140; has input Gli2; has input Gli3) PMID:21209331
- Lamp1 (lysosomal-associated membrane protein 1): involved in, IBA; IEA; ISO
- Lamp3 (lysosomal-associated membrane protein 3): involved in, IBA
- Lamp5 (lysosomal-associated membrane protein family, member 5): involved in, IBA
- Rab11a (RAB11A, member RAS oncogene family): involved in, IEA; ISO
- Tspan10 (tetraspanin 10): involved in, ISO
- Tspan17 (tetraspanin 17): involved in, ISO

GO term: establishment of protein localization to organelle
The directed movement of a protein to a specific location on or in an organelle. Encompasses establishment of localization in the membrane or lumen of a membrane-bounded organelle.
Identifier: GO:0072594
Synonyms: establishment of protein localisation to organelle
Parent terms: is a establishment of protein localization
Child terms with annotated genes: protein import into nucleus (123); endocytic hemoglobin import into cell (2); protein transmembrane import into intracellular organelle (41); protein insertion into mitochondrial membrane (17); ubiquitin-dependent endocytosis (8); establishment of protein localization to chromosome (18); establishment of protein localization to endoplasmic reticulum (62); establishment of protein localization to peroxisome (21); establishment of protein localization to vacuole (61); neurotransmitter receptor transport, plasma membrane to endosome (1); protein targeting to Golgi apparatus (3)
